Gene set: scn5a
Organism: Homo sapiens
Source: Harmonizome dataset GeneRIF Biological Term Annotations
Set type: biological term
Association: gene-biological term associations from literature-supported statements describing functions of genes
Measurement: association by literature curation
sodium channel, voltage gated, type V alpha subunit. The protein encoded by this gene is an integral membrane protein and tetrodotoxin-resistant voltage-gated sodium channel subunit. This protein is found primarily in cardiac muscle and is responsible for the initial upstroke of the action potential in an electrocardiogram. Defects in this gene are a cause of long QT syndrome type 3 (LQT3), an autosomal dominant cardiac disease. Alternative splicing results in several transcript variants encoding different isoforms. [provided by RefSeq, Jul 2008] (NCBI Entrez Gene Database, 6331)

Genes (18):
CACNA2D1, CACNB2, CAV3, FOXO1, GPD1L, KCND3, KCNE1, KCNE2, KCNH2, KCNJ2, KCNQ1, LUC7L3, NOS1, RBM25, SCN10A, SCN5A, SNTA1, SNTG2
